Organism: Mus musculus
Source: TransmiR v3, ChIP-seq

Level 1: binding at a predicted promoter (29):
mmu-mir-7054 mmu-mir-12192 mmu-mir-7655 mmu-mir-3473d mmu-mir-6927 mmu-mir-1953 mmu-mir-138-2 mmu-mir-497b mmu-mir-6930 mmu-mir-7038 mmu-mir-5106 mmu-mir-6926 mmu-mir-5627 mmu-mir-5104b mmu-mir-1195 mmu-mir-5100 mmu-mir-3473e mmu-mir-688 mmu-mir-187 mmu-mir-695 mmu-mir-5615-1 mmu-mir-5136 mmu-mir-7666 mmu-mir-101c mmu-mir-12191
mmu-mir-12197 mmu-mir-7065 mmu-mir-5119 mmu-mir-707

Level 2: binding at a promoter supported by high-throughput data (135):
mmu-let-7a-1 mmu-let-7d mmu-let-7f-1 mmu-let-7f-2 mmu-let-7g mmu-mir-103-1 mmu-mir-1191a mmu-mir-1291 mmu-mir-142a mmu-mir-151 mmu-mir-15b mmu-mir-16-2 mmu-mir-17 mmu-mir-1843b mmu-mir-186 mmu-mir-1893 mmu-mir-1894 mmu-mir-18a mmu-mir-1934 mmu-mir-1938 mmu-mir-1949 mmu-mir-1951 mmu-mir-1957a mmu-mir-1960 mmu-mir-1967
mmu-mir-1982 mmu-mir-19a mmu-mir-19b-1 mmu-mir-200a mmu-mir-200b mmu-mir-207 mmu-mir-20a mmu-mir-218-1 mmu-mir-21a mmu-mir-22 mmu-mir-26a-2 mmu-mir-26b mmu-mir-290a mmu-mir-291a mmu-mir-291b mmu-mir-292a mmu-mir-293 mmu-mir-294 mmu-mir-295 mmu-mir-301a mmu-mir-3061 mmu-mir-3064 mmu-mir-3066 mmu-mir-3068 mmu-mir-3076
mmu-mir-3077 mmu-mir-3082 mmu-mir-3084-1 mmu-mir-3084-2 mmu-mir-3088 mmu-mir-3091 mmu-mir-3092 mmu-mir-3098 mmu-mir-30c-1 mmu-mir-30e mmu-mir-3113 mmu-mir-320 mmu-mir-33 mmu-mir-3473g mmu-mir-3535 mmu-mir-3620 mmu-mir-423 mmu-mir-429 mmu-mir-5113 mmu-mir-5122 mmu-mir-5123 mmu-mir-5125 mmu-mir-5130 mmu-mir-5131 mmu-mir-546
mmu-mir-5619 mmu-mir-598 mmu-mir-6399 mmu-mir-6516 mmu-mir-677 mmu-mir-6897 mmu-mir-6899 mmu-mir-6900 mmu-mir-6901 mmu-mir-6910 mmu-mir-6913 mmu-mir-692-1 mmu-mir-6920 mmu-mir-6921 mmu-mir-6922 mmu-mir-6928 mmu-mir-6935 mmu-mir-6945 mmu-mir-6947 mmu-mir-6948 mmu-mir-6951 mmu-mir-6955 mmu-mir-6975 mmu-mir-6984 mmu-mir-6986
mmu-mir-6988 mmu-mir-6994 mmu-mir-6997 mmu-mir-6998 mmu-mir-7021 mmu-mir-7036a mmu-mir-7045 mmu-mir-7052 mmu-mir-706 mmu-mir-7067 mmu-mir-7074 mmu-mir-7079 mmu-mir-7082 mmu-mir-7087 mmu-mir-709 mmu-mir-7090 mmu-mir-7116 mmu-mir-719 mmu-mir-744 mmu-mir-7650 mmu-mir-7651 mmu-mir-7652 mmu-mir-7661 mmu-mir-7669 mmu-mir-7670
mmu-mir-7672 mmu-mir-7682 mmu-mir-7a-1 mmu-mir-8092 mmu-mir-8094 mmu-mir-8097 mmu-mir-8112 mmu-mir-8114 mmu-mir-92a-1 mmu-mir-98

Transcription factor: Med14 (mediator complex subunit 14)
